GO term: regulation of telomere maintenance via telomerase
Species: Bos taurus
Database: Gene Ontology annotations
Description: Any process that modulates the frequency, rate or extent of the addition of telomeric repeats by telomerase.
Identifier: GO:0032210
Parent terms: is a regulation of telomere maintenance via telomere lengthening; is a regulation of DNA biosynthetic process
Regulates: regulates telomere maintenance via telomerase
Child terms with annotated genes: negative regulation of telomere maintenance via telomerase (10); positive regulation of telomere maintenance via telomerase (3)
Aspect: biological process
Evidence codes: IBA biological aspect of ancestor; IEA electronic annotation

Genes annotated directly (3):
- ATM (ATM serine/threonine kinase): involved in, IEA
- POT1 (protection of telomeres 1): involved in, IEA
- TERF2 (telomeric repeat binding factor 2): involved in, IBA

Further genes annotated to more specific terms (10):
ACD, CTC1, DCP2, EXOSC10, HNRNPA1, NAT10, PIF1, PTGES3, TEN1, TINF2
